Organism: Schizosaccharomyces pombe
Source: PomBase single-locus phenotype annotations

Genes whose perturbation gives this phenotype (1):
- mts4 (proteasome regulatory particle base subunit RPN1): ptp1-1 (amino_acid_mutation, Not assayed or wild type, Electrophoretic mobility shift assay data) PMID:41068765

Phenotype: decreased proteasome core complex binding
A molecular function phenotype in which occurrence of proteasome core complex binding by a gene product (usually a protein) in a mutant is decreased. The affected gene product may be encoded by the mutated gene, or by a different gene.
Identifier: FYPO:0005142
Synonyms: reduced proteasome core complex binding
Parent terms: is a decreased protein-protein interaction; is a abnormal protein complex binding
